Organism: Homo sapiens
Source: Enrichr library PFOCR Pathways 2023
Set type: genes read from a pathway figure of a published paper
Resource: https://pfocr.wikipathways.org/

Genes (16):
- CYLD (CYLD lysine 63 deubiquitinase)
- FADD (Fas associated via death domain)
- IRAK2 (interleukin 1 receptor associated kinase 2)
- IRAK4 (interleukin 1 receptor associated kinase 4)
- IRF3 (interferon regulatory factor 3)
- IRF7 (interferon regulatory factor 7)
- MAL (mal, T cell differentiation protein (MAL blood group))
- MYD88 (MYD88 innate immune signal transduction adaptor)
- TLR2 (toll like receptor 2)
- TLR3 (toll like receptor 3)
- TLR4 (toll like receptor 4)
- TLR7 (toll like receptor 7)
- TLR8 (toll like receptor 8)
- TLR9 (toll like receptor 9)
- TRAF3 (TNF receptor associated factor 3)
- TRAF6 (TNF receptor associated factor 6)

Gene list: PMC4576153 F1
Study: PMC4576153
